# donor

Organism: Homo sapiens
Source: Harmonizome dataset GeneRIF Biological Term Annotations
Set type: biological term
Association: gene-biological term associations from literature-supported statements describing functions of genes
Measurement: association by literature curation

Genes (242):
ABCB1, ABCC2, ABO, ACE, ADAMTS13, AFP, AICDA, AK1, AK7, AK8, AKR1B1, AMPD1, AP4M1, APOBEC3F, APOBEC3G, APOL1, ASF1A, ASF1B, ATF4, ATF6, B3GAT1, B3GAT2, BAK1, BBS1, BBS4,
BCL2, BMP2, BRCA1, BRCA2, C19orf48P, C3, C4A, C4B, CCL19, CCL2, CCR5, CD160, CD274, CD34, CD4, CD40LG, CD52, CD55, CD74, CD8A, CDC34, CDC73, CDH1, CDKN1A, CDKN1B,
CDKN2A, CEBPA, CETP, CFTR, CGA, CHD7, CHIT1, CNR1, CNR2, CSF3, CTLA4, CXADR, CXCL10, CXCL12, CXCL8, CXCR1, CXCR4, CYGB, CYP2A6, CYP2C19, CYP2D6, CYP3A5, DCK, DECR1, DGUOK,
DMD, DPYD, DSPP, EDAR, ELOVL4, EP300, ERCC2, EXTL2, F13A1, F5, F7, FANCC, FCGR3A, FCGR3B, FCN2, FGA, FGB, FGF23, FOXP3, FXN, GAN, GHR, GRN, GSK3B, GSTP1,
GSTT1, GUCY1A2, HAVCR1, HBA1, HBA2, HGD, HGF, HIF1A, HLA-A, HLA-B, HLA-C, HLA-DPB1, HLA-DQB1, HLA-DRA, HLA-DRB1, HMOX1, HP, HSP90B1, ICAM1, IDO2, IFNG, IFNL3, IGFBP3, IL10, IL15,
IL16, IL17A, IL1B, IL1RN, IL2, IL23R, IL27, IL2RA, IL6, IL7R, IL9, IRS2, ITGA2B, ITGAL, ITGAM, KDM5D, KIR2DL1, KIR2DL3, KIR2DS1, KIR2DS2, KIR2DS4, KIR2DS5, KIR3DS1, KITLG, KLRK1,
LCN2, LDLR, LILRB2, LILRB4, LMNA, MAN1B1, MASP2, MBL2, MCOLN1, MERTK, MIP, MKI67, MLH1, MMP2, MMP9, MOCS3, MS4A1, MSH2, MTHFR, MYO7A, NEDD4, NFS1, NGB, NOD2, NOS2,
NPHP1, NR1I3, OGT, OXCT1, PARK7, PAX6, PDCD1LG2, PDIA2, PIGF, PKD1, PKP1, PLP1, PLTP, PNPLA3, POU1F1, POU5F1, PTGS2, RHD, RIGI, RPE65, RS1, SCGB1A1, SDHB, SDHC, SELENOP,
SELL, SERPINA1, SERPINE1, SERPING1, SFTPD, SLC2A4, SLC35D2, SLC44A2, SMARCAL1, SNCA, SOD2, SULT1E1, SULT2B1, TAL1, TCF7L2, TCIRG1, TERT, TG, TGFB1, THPO, TINF2, TLR4, TMC1, TNF, TNFRSF17,
TNFRSF1B, TNFSF14, TOR1A, TP53, TRAPPC2, TTN, UBC, UGT1A9, UGT3A1, URM1, VASP, VEGFA, VHL, VWF, WT1, XBP1, XRCC3
